Phenotype: sensitive to sodium butyrate
Species: Schizosaccharomyces pombe
Database: PomBase single-locus phenotype annotations
Description: A phenotype observed in the vegetative growth phase of the life cycle in which cells show increased sensitivity to sodium butyrate. Cells stop growing (and may die) at a concentration of sodium butyrate that allows wild type cells to grow.
Identifier: FYPO:0002617
Synonyms: hypersensitive to sodium butyrate; sensitive to sodium butyrate during vegetative growth
Parent terms: is a increased sensitivity to chemical during vegetative growth

Genes whose perturbation gives this phenotype (93):
- set3 (putative histone H3 lysine methyltransferase Set3): set3delta (deletion, cell growth assay) PMID:23861937
- mug24 (rrm type RNA-binding protein): mug24delta (deletion, cell growth assay) PMID:23861937
- SPOM_SPAC9.02C (polyamine N-acetyltransferase): SPAC9.02cdelta (deletion, cell growth assay) PMID:23861937
- coq12 (NADH-dependent flavin oxidoreductase): coq12delta (deletion, cell growth assay) PMID:23861937
- ecm29 (proteasome assembly chaperone Ecm29): ecm29delta (deletion, cell growth assay) PMID:23861937
- pek1 (MAP kinase kinase Pek1): pek1delta (deletion, cell growth assay) PMID:23861937
- amf1 (transporter Amf1): amf1delta (deletion, cell growth assay) PMID:23861937
- imp1 (importin alpha family nuclear import signal receptor adaptor Imp1): imp1delta (deletion, cell growth assay) PMID:23861937
- vps45 (vacuolar sorting protein Vps45): vps45delta (deletion, cell growth assay) PMID:23861937
- SPOM_SPBC3E7.09 (Sad1-UNC-like protein): SPBC3E7.09delta (deletion, cell growth assay) PMID:23861937
- atp14 (F1-ATPase subunit H): atp14delta (deletion, cell growth assay) PMID:23861937
- kgd1 (alpha-ketoglutarate dehydrogenase): kgd1delta (deletion, cell growth assay) PMID:23861937
- tsc1 (Rheb GAP, hamartin Tsc1): tsc1delta (deletion, cell growth assay) PMID:23861937
- ubp14 (ubiquitin hydrolase Ubp14): ubp14delta (deletion, cell growth assay) PMID:23861937
- mpn1 (3'-5'-RNA exonuclease Mpn1): mpn1delta (deletion, cell growth assay) PMID:23861937
- wdr44 (WD repeat-containing protein): wdr44delta (deletion, cell growth assay) PMID:23861937
- bit61 (Protor homolog, Bit61): bit61delta (deletion, cell growth assay) PMID:23861937
- ppr6 (PPR-repeat protein ppr6): ppr6delta (deletion, cell growth assay) PMID:23861937
- rap1 (telomere-binding protein Rap1): rap1delta (deletion, cell growth assay) PMID:23861937
- apl6 (AP-3 adaptor complex subunit Apl6): apl6delta (deletion, cell growth assay) PMID:23861937
- SPOM_SPAC1705.02 (uncharacterized protein): SPAC1705.02delta (deletion, cell growth assay) PMID:23861937
- asn2 (asparagine synthase): asn2delta (deletion, cell growth assay) PMID:23861937
- SPOM_SPBP4H10.17C (carboxyl methyl esterase): SPBP4H10.17cdelta (deletion, cell growth assay) PMID:23861937
- tsc2 (Rheb GAP, tuberin Tsc2): tsc2delta (deletion, cell growth assay) PMID:23861937
- ebp1 (protein Ebp1): ebp1delta (deletion, cell growth assay) PMID:23861937
- rho3 (Rho family GTPase Rho3): rho3delta (deletion, cell growth assay) PMID:23861937
- bun62 (WD repeat-containing protein): bun62delta (deletion, cell growth assay) PMID:23861937
- cay1 (cactin): cay1delta (deletion, cell growth assay) PMID:23861937
- gdh1 (NADP-specific glutamate dehydrogenase Gdh1): gdh1delta (deletion, cell growth assay) PMID:23861937
- erd1 (EXS domain-containing protein): erd1delta (deletion, cell growth assay) PMID:23861937
- red1 (protein Red1): red1delta (deletion, cell growth assay) PMID:23861937
- ppn1 (cleavage and polyadenylation specificity factor complex-associated protein): ppn1delta (deletion, cell growth assay) PMID:23861937
- elp4 (elongator complex subunit Elp4): elp4delta (deletion, cell growth assay) PMID:23861937
- gyp1 (GTPase-activating protein Gyp1): gyp1delta (deletion, cell growth assay) PMID:23861937
- rip1 (ubiquinol--cytochrome-c reductase catalytic subunit Rip1): rip1delta (deletion, cell growth assay) PMID:23861937
- sde2 (splicing regulator Sde2): sde2delta (deletion, cell growth assay) PMID:23861937
- pms1 (MutL family mismatch-repair protein Pms1): pms1delta (deletion, cell growth assay) PMID:23861937
- pmk1 (MAP kinase Pmk1): pmk1delta (deletion, cell growth assay) PMID:23861937
- emp70 (EMP70 family endosomal transport protein Emp70): emp70delta (deletion, cell growth assay) PMID:23861937
- tho7 (THO complex subunit Tho7): tho7delta (deletion, cell growth assay) PMID:23861937
- uri1 (prefoldin-like protein): uri1delta (deletion, cell growth assay) PMID:23861937
- ccr4 (CCR4-Not complex subunit Ccr4): ccr4delta (deletion, cell growth assay) PMID:23861937
- vps71 (Swr1 complex histone chaperone module subunit Vps71): vps71delta (deletion, cell growth assay) PMID:23861937
- SPOM_SPAC18G6.13 (uncharacterized protein): eas1delta (deletion, cell growth assay) PMID:23861937
- irc6 (recombination protein Irc6): irc6delta (deletion, cell growth assay) PMID:23861937
- sir2 (histone deacetylase, Sirtuin family, NAD-dependent Sir2): sir2delta (deletion, cell growth assay) PMID:23861937
- mrpl1 (mitochondrial 54S ribosomal protein uL1m): mrpl1delta (deletion, cell growth assay) PMID:23861937
- SPOM_SPBC1198.03C (uncharacterized protein): SPBC1198.03cdelta (deletion, cell growth assay) PMID:23861937
- fil1 (zf-GATA type transcription factor): fil1delta (deletion, cell growth assay) PMID:23861937
- SPOM_SPBC1773.12 (transcription factor): SPBC1773.12delta (deletion, cell growth assay) PMID:23861937
- osh42 (oxysterol binding protein): osh42delta (deletion, cell growth assay) PMID:23861937
- tfs1 (transcription elongation factor Tfs1): tfs1delta (deletion, cell growth assay) PMID:23861937
- nht1 (Ino80 complex HMG box subunit Nht1): nht1delta (deletion, cell growth assay) PMID:23861937
- hap2 (Ino80 complex subunit): hap2delta (deletion, cell growth assay) PMID:23861937
- tim21 (TIM23 translocase complex subunit Tim21): tim21delta (deletion, cell growth assay) PMID:23861937
- rav2 (RAVE complex subunit Rav2): rav2delta (deletion, cell growth assay) PMID:23861937
- vps5 (retromer complex subunit Vps5): vps5delta (deletion, cell growth assay) PMID:23861937
- mcl1 (DNA polymerase alpha accessory factor Mcl1): mcl1delta (deletion, cell growth assay) PMID:23861937
- gsf1 (protein gsf1): gsf1delta (deletion, cell growth assay) PMID:23861937
- sft2 (transport protein Sft2): sft2delta (deletion, cell growth assay) PMID:23861937
- pht1 (histone H2A.Z-like protein Pht1): pht1delta (deletion, cell growth assay) PMID:23861937
- deg1 (tRNA-pseudouridine synthase): deg1delta (deletion, cell growth assay) PMID:23861937
- aps3 (AP-3 adaptor complex subunit Aps3): aps3delta (deletion, cell growth assay) PMID:23861937
- hob3 (BAR adaptor protein Hob3): hob3delta (deletion, cell growth assay) PMID:23861937
- rad24 (14-3-3 protein Rad24): rad24delta (deletion, cell growth assay) PMID:23861937
- cyb502 (cytochrome b5): cyb502delta (deletion, cell growth assay) PMID:23861937
- mug86 (acetate transmembrane transporter): mug86delta (deletion, cell growth assay) PMID:23861937
- ste20 (target of rapamycin complex 2 subunit ste20): ste20delta (deletion, cell growth assay) PMID:23861937
- vps24 (ESCRT-III subunit protein VPS24): vps24delta (deletion, cell growth assay) PMID:23861937
- tup12 (transcriptional corepressor Tup12): tup12delta (deletion, cell growth assay) PMID:23861937
- the13 (acyl-CoA thioesterase): the13delta (deletion, cell growth assay) PMID:23861937
- ras1 (GTPase Ras1): ras1delta (deletion, cell growth assay) PMID:23861937
- mug14 (adducin, involved in actin cytoskeleton organization): mug14delta (deletion, cell growth assay) PMID:23861937
- rnc1 (RNA-binding protein Rnc1): rnc1delta (deletion, cell growth assay) PMID:23861937
- nap1 (histone H2A-H2B chaperone Nap1): nap1delta (deletion, cell growth assay) PMID:23861937
- rpl2102 (60S ribosomal protein eL21): rpl2102delta (deletion, cell growth assay) PMID:23861937
- coq4 (ubiquinone biosynthesis protein Coq4): coq4delta (deletion, cell growth assay) PMID:23861937
- leo1 (RNA polymerase II-associated Paf1 complex protein Leo1): leo1delta (deletion, cell growth assay) PMID:23861937
- lys9 (saccharopine dehydrogenase): lys9delta (deletion, cell growth assay) PMID:23861937
- pqr1 (ubiquitin-protein ligase E3): pqr1delta (deletion, cell growth assay) PMID:23861937
- apm1 (AP-1 complex subunit mu): apm1delta (deletion, cell growth assay) PMID:23861937
- SPOM_SPBPB2B2.14C (uncharacterized protein): SPBPB2B2.14cdelta (deletion, cell growth assay) PMID:23861937
- rcd1 (CCR4-NOT complex subunit Rcd1): rcd1delta (deletion, cell growth assay) PMID:23861937
- ash2 (Set1C complex and Lid2 complex subunit Ash2-trithorax family): ash2delta (deletion, cell growth assay) PMID:23861937
- scs7 (sphingolipid alpha-hydroxylase): scs7delta (deletion, cell growth assay) PMID:23861937
- hmt2 (sulfide-quinone oxidoreductase): hmt2delta (deletion, cell growth assay) PMID:23861937
- loz1 (zf-C2H2 type transcription factor): loz1delta (deletion, cell growth assay) PMID:23861937
- kin1 (MARK/PAR-1 kinase Kin1): kin1delta (deletion, cell growth assay) PMID:23861937
- lam2 (guanyl-nucleotide exchange factor Lam2): lam2delta (deletion, cell growth assay) PMID:23861937
- caf5 (plasma membrane spermine family transmembrane transporter Caf5): caf5delta (deletion, cell growth assay) PMID:23861937
- mam1 (M-factor transmembrane transporter Mam1): mam1delta (deletion, cell growth assay) PMID:23861937
- SPOM_SPBC1271.10C (transporter): SPBC1271.10cdelta (deletion, cell growth assay) PMID:23861937
- clg1 (cyclin Clg1): clg1delta (deletion, cell growth assay) PMID:23861937
